Organism: Homo sapiens
Source: ChEA3 tissue library, innate immunity
Content: genes co-expressed with the factor in samples of this tissue

Co-expressed genes (300):
BOP1, ATAD3B, PUS1, MFSD2A, TNFRSF1B, PES1, ZNF202, PPAN, POLR3H, EFHD2, RP11-468E2.2, SLC43A3, RPL21P10, ZNF598, EIF5AL1, PPRC1, GS1-393G12.13, EMP3, RRP1, CTU1, TRMT1, BYSL, HGS, PTRH2, PPIF,
VAV1, PRCC, DOHH, RPF2, RP11-2C24.9, RP11-470B22.1, CIMIP2A, LSMEM2, GPATCH4, FOXL2, NOC4L, PMM2, BEST1, TIMM9, METTL1, MRTO4, KNOP1P1, VASP, MED15, KCNN4, PRR22, R3HDM4, NIFK, HES7, SLC39A13,
ORAI1, CTU2, ISG20L2, SIRT6, PINX1, DHX34, ICOSLG, TNFRSF4, FIZ1, SLX9, DDX54, CAPN15, REXO1, HSF1, DCAF4, SLCO4A1, UBE2I, MLLT6, SPATA31F3, MAP2K7, PPARD, GRPEL1, GNL2, ADRM1, NBPF4,
MRPL52, ZNF593, MRPS2, SMG5, ATAD3A, NOB1, NFKBIB, GAR1, ARHGDIA, THOC6, POLR3D, CRLF1, ZNF787, EIF1, DOT1L, EIF2B5, ZNF513, FBRS, DDX56, PNO1, BIN3, PTCD1, SRF, GSK3A, OPA3,
AGAP6, ADAP1, EMG1, PAM16, GRWD1, PRR32, EME1, E2F4, EIF3B, RRP7A, NOL6, DUS3L, TJAP1, TRMT10C, ZNF335, PTRH1, PMPCA, DUS1L, MTND2P9, RNPS1, WDR46, ITGA5, ATP6V1C2, TMEM259, UBA52,
CHMP7, FERMT3, RNF126, AUP1, BID, CLK2, RHOT2, NPLOC4, SMG9, CCDC137, SLC39A14, NKX6-1, BCL7B, EIF2B4, CEBPB, RP3-342P20.2, TEN1-CDK3, ELOC, MMACHC, TTC4, IFRD2, JMJD4, CHRAC1, LILRP2, ASB6,
SLC2A6, DAZAP1, UBE2J2, MCRIP2, STK10, PUM3, TMEM222, ARL8A, TNIP2, MRPL38, YBX3, CFAP410, RGS16, EXOSC4, RRP9, KLF16, YRDC, MRPL4, UXS1, SMARCE1P6, GPR37L1, PABPN1, PBX4, ALYREF, SLC25A24P2,
CCDC74BP1, TELO2, SAMD4B, SLC52A2, GADD45GIP1, MSTO1, TDO2, LLPH, FTH1P15, SP9, HMGA1, SMAP2, PSMC1, IFNGR2, HMGA1P1, UTP14A, SH3BP2, CARS1P2, KRI1, POP1, ILKAP, URM1, QTRT1, INAVA, ZNF579,
BCL6, TWIST1, NELFE, CFAP157, PDCD5, PEDS1, ALCAM, IRGQ, CRTC2, AP5Z1, AC006011.4, CDC37, MLLT1, TSSC4, MBD3, ELL, MAGEB2, PHRF1, AMPD3, UBE2Q1, LPAR2, RHBDD3, VPS37C, SZT2, TPRA1,
SRSF2, SGTA, EMD, IGFBP3, WDR5, CES2, DPM2, LY6G5B, SNX22, YBX1P1, DNTTIP2, RP11-347H15.1, AC110615.1, RILPL2, WIZ, SMIM12, ATXN7L2, SLC25A33, KRTCAP2, IMP4, RHCE, RTEL1-TNFRSF6B, FOSL1, EEF2KMT, TIMM13,
PPP1R12C, B3GALT6, ZBTB17, SLC25A19, ZNF668, CITED4, SNAPC4, GATD1, TPM3P9, RUNX1, DESI1, SSR2, DNLZ, GFER, MAGOH, RP9, UTP25, ZNF580, SCAF1, IKBKG, TMEM115, N4BP3, DNAJB12, STX1A, GNA15,
ZNF691, NOP2, MIER2, SH2B2, TRMT2A, AHRR, EME2, ERVK3-1, TMEM138, CTPS1, PPP4C, HDGF, HIC1, RPS9, AC010980.2, NSUN5P2, INTS11, ARAF, CSNK2B, ETV3L, E4F1, USB1, RPUSD1, ZGPAT, ADGRE2

Transcription factor: POU2F2 (POU class 2 homeobox 2)
